Relations of Homo sapiens C1orf56 in curated interaction databases, through Pathway Commons

C1orf56 interacts with COX20 (IntAct/BioGRID) [PMID 32296183]; CRX (IntAct/BioGRID) [PMID 32296183]; FAM20C (IntAct) [PMID 22582013]; INCA1 (IntAct/BioGRID) [PMID 32296183]; REL (IntAct/BioGRID) [PMID 32296183]; TCF4 (IntAct/BioGRID) [PMID 32296183].